Organism: Homo sapiens
Source: miEAA, miRWalk GO mature

microRNAs (14):
- hsa-miR-181a-5p
- hsa-miR-16-5p
- hsa-miR-1-3p
- hsa-miR-215-5p
- hsa-miR-375-3p
- hsa-miR-7-5p
- hsa-miR-26b-5p
- hsa-miR-193b-3p
- hsa-miR-192-5p
- hsa-miR-30a-5p
- hsa-miR-335-5p
- hsa-miR-93-5p
- hsa-miR-199a-3p
- hsa-miR-124-3p

microRNA set: GO0006906 vesicle fusion
